Disease: COACH Syndrome 2
Species: Homo sapiens
Database: Rat Genome Database disease ontology annotations
Identifier: DOID:9006277
Synonyms: COACH2
Parent terms: is a COACH syndrome
Evidence codes: IAGP association of genotype and phenotype

Genes annotated directly (1):
- CC2D2A (coiled-coil and C2 domain containing 2A): IAGP from OMIM; IAGP from ClinVar PMID:17576681; IAGP from ClinVar PMID:18414213; 8 more
